Gene set: intermediate stratum of PO1
Species: Mus musculus
Database: Enrichr library Allen Brain Atlas
Set type: genes expressed above or below the brain average in a brain structure
Resource: http://www.brain-map.org/

Up-regulated or higher (301):
Aamp, Acvrl1, Adamts18, Aldh18a1, Alppl2, Amacr, Ankrd1, Ap4m1, Hap1, Appbp2, Ar, Arl10, Arl6, Arvcf, Arx, Asb4, Ascl1, Aspdh, Aspn, Atp11b, Avp, B3galnt1, B3gnt8, Baiap3, Bex4,
Bicdl2, Blcap, Boll, Bpifa1, C12ORF10, C17ORF58, C19ORF47, C22ORF23, C2ORF44, C5ORF42, Cabyr, Cadm1, Calcr, Cbx5, Ccn4, Ccnb1, Cd200, Cd200r1, Cd247, Cd8b1, Cd99l2, Cdkn2c, Cebpe, Cenph, Clec4g,
Cln3, Cnot10, Col2a1, Col6a2, Col9a2, Colec11, Cop1, Coq7, Coq8b, Coro1c, Scp2, Cwc15, Cyp17a1, Cyp26a1, D2hgdh, Ddx39b, Depdc7, Dhfr, Dnajb4, Dock6, Dync2h1, Eaf2, Ebf4, Ecel1, Efna5,
Eno4, Enox2, Epm2aip1, Eppin, Ern1, Erp29, Esr1, Exosc7, Ezr, Fabp1, Faim2, Fam53a, Fbxl4, Fbxo10, Fgd6, Fhl1, Frmpd2, Fstl5, Fxyd6, Gabrg1, Gabrq, Gad1, Gad2, Gal, Galr1,
Gbx1, Get1, Gnai2, Gnai3, Gnmt, Golga5, Gpatch2, Gpc3, Gpr101, Gpr22, Gpr62, Gpx3, Grb10, Grik1, Gsta3, Gtf2h1, Gtf2h2, Gtf3c5, Gtf3c6, Ngb, Hapln1, Heatr1, Heatr6, Hmgb4, Hoxa10,
Idh1, Ifit1bl2, Igf2bp1, Il36a, Ints9, Itih3, Jmjd8, KIAA0895, KIAA1024L, Kif18a, Klhl5, Kmt5c, Kprp, Kti12, Ldoc1, Lhx6, Lmo1, Lmod3, LOC728392, LOC81691, Maged2, Magel2, Magohb, Mesd, Mest,
Mettl1, Mettl21a, Mmp15, Mgat1, Mpg, Mpo, Mttp, Muc13, Mypn, N4bp1, N4bp2l1, Nasp, Ndn, Ndufa12, Nenf, Ngfr, Nipal4, Nlrc5, Nlrx1, Nme3, Nnat, Npl, Npy2r, Nr2c1, Nr2f2,
Nrg4, Nrsn2, Nt5c1b, Ntrk1, Nts, Nupr1, Ocm, Oprk1, Or51a7, Ormdl3, Oxt, P3h3, Pacrgl, Pafah1b2, Pafah2, Pah, Pak3, Pbx1, Pcdh17, Pcdh8, Pcyox1, Pdia2, Pdia6, Pdzrn4, Peg10,
Pex7, Pfdn2, Pgr, Phospho2, Pla2g3, Pnoc, Podxl2, Prmt2, Pus7, Rab27b, Ralb, Rbbp6, Rbmx2, Resp18, Rgs10, Rhbdd2, Ripk3, Rpf2, Rpl3l, Rps12, Rps15, Rps21, Rps7, Rtl3, Rubcnl,
Rxfp3, S100pbp, Sass6, Scara5, Scarb2, Sell, Sema3c, SERPINA1, Sigirr, Sla2, Slc10a4, Slc25a24, Slc25a32, Slc25a34, Slc26a3, Slc32a1, Slc5a11, Smarca4, Smc5, Smpd2, Spata9, Spcs2, Spink1, Ssbp4, Ssh1,
Syde2, Syngr3, Tac2, Tacr3, Tars1, Tbc1d10c, Tbc1d16, Tcea1, Tcerg1l, Tcl1, Tex22, Tfap2e, Thsd1, Thsd7b, Tlr8, Tlx2, Tmed4, Tmem161b, Tmem176a, Tmem183a, Tmem190, Tmem38b, Tmem86a, Tox4, Tpo,
Trex1, Trh, Trim55, Trp73, Ttll4, Tubg2, Txndc11, Txndc2, Txndc5, Ube2l6, Ufsp1, Usp11, Vars1, Vat1, Vat1l, Vps28, Vps37c, Wsb1, Xpc, Zbtb2, Zcchc12, Zfhx3, Zfp518a, ZNF444, ZNF483,
Zxdc

Down-regulated or lower (300):
Glrx5, Plaa, Rgs6, Polg, Lgals3, Ptpn3, Hdac9, Nol10, Septin5, Rpa1, Hmgcl, Gnb5, Ccdc43, Zbtb42, Pcdh9, Rab3ip, Gtf2e1, Zfp128, Smg6, AKR1C3, Uba3, Gspt1, Actl6a, Pigm, Ercc6l,
Rbl2, Slc16a6, Atp9b, Mecr, Dexi, Foxk2, Kcnq2, Pls1, Mrps2, Vps25, Clgn, Bicd2, Gfod1, Gramd1b, Kcnn1, Rims1, Ubxn8, Dhrs4, Vps13a, Rad52, St6galnac3, Rps6ka3, Rpgrip1, Grb14, Akap13,
C4ORF50, Kpna2, Adcy1, Zbtb16, Polr1c, Mex3a, Gbf1, Ube2g1, Anks1, ZNF180, Plxdc1, Cbx6, Sclt1, Lrrfip1, Zfc3h1, Csnk2a2, Ppfibp2, Fmo4, Scrt2, St3gal6, Mafg, Abcc4, Nox1, Rnf115, Uxs1,
C11ORF87, Erf, Mylk3, Ell2, Skic8, Eif1ax, Farp1, Rpusd3, Taf1b, Asb5, Wrap53, Suds3, Rb1, Bbs1, Tpcn1, Scgb3a1, Zbbx, Scube3, Txlna, Dmxl1, Ttll7, Kcnj3, Mark1, Gtf2h5, Zswim7,
Nphp4, Bin3, Preb, Sv2b, Gramd2a, Tcf12, Cd164l2, Lipf, Patj, Nuak2, Tarm1, Zbtb8os, ZNF266, Timm10, Ntng2, Fam163a, Adgra2, Slu7, Ncbp2, Ptk7, Rnf166, Nup133, Ak8, Cbln3, Dhx37,
Ugt1a6a, Rwdd4a, Atp6v0a1, Tbc1d12, Mapkapk3, Slc35f4, Stk3, Gtpbp1, Taf2, Yif1b, Arl8b, Brsk2, Elp4, Abcb8, Nek1, Mipol1, Stard10, Scrn3, Adora1, Ap1g2, Inhbb, Mapk13, Ncapd3, Arl6ip4, Cdk5rap2,
Tmprss4, Gtf2a1, Skp2, Cep57, Clybl, Ucp3, Paip1, Mier3, Rbfa, Man2a1, Mxd1, Nlrp4e, A1bg, Hoxd1, Lamtor3, ZNF665, Tas2r131, Mrps34, Mon1a, Dnaaf10, Med24, Smc2, Rbm41, Psmd9, Tsc22d4,
Dync2i1, Cibar1, C5ORF52, Psd4, Rabgap1, Rnf41, Appl1, Tmem170, Stoml3, Kctd18, Wdtc1, Zmat3, Mix23, Agxt2, KIAA1377, Elovl2, Cacna1s, Kcnk1, Zfp142, Ppfia1, Hilpda, Tbl1xr1, Tigd5, Katnb1, Galnt9,
Bag5, Mucl3, Selenoi, Coxfa4l2, Larp6, Dars1, Tmed6, Gpam, Cep43, Inpp4a, Ostn, Dolk, Tnks2, Rpp14, Rhou, Hectd3, Sh3pxd2a, Hecw1, Fbxw8, Tg, Mllt6, Irag2, Agbl4, Vax2, Ube3c,
Eaf1, Tdp2, Gpr158, Aard, Rwdd1, Pias3, Ccdc66, Slc38a12, Exoc5, Sgpl1, Pparg, Exoc8, Snap23, Has3, Helb, Qtman, Notch1, Wwp1, Krt73, Pole4, Tomm22, Lmf1, Ralgapa1, KIAA0586, Igf1r,
Tmem216, Mthfd2l, Tle6, Cpd, Usp48, Ptcd3, Ndufa3, Cnst, Rhpn1, ZNF565, Uevld, Mcm2, Chlsn, Mtf2, Ksr1, Rims4, Sae1, Glud1, Lim2, Notch4, Kpna4, Kif1c, Ppp1r3d, Atg9a, Cbx8,
OR5J2, Ogfrl1, Dio2, Eml4, Siah2, Myb, Pdhx, Zfp354b, Mettl13, Spred2, Kif20a, Wtap, Gprc6a, OR51T1, Rap1b, Eif2b3, Septin7, Glt8d2, Syncrip, Zfp62, Kctd3, Cep72, Gale, Kyat3, Mtch2
